Organism: Mus musculus
Source: MSigDB 2026.2.Mm, Mammalian Phenotype Ontology

Members (17):
- Bmper (BMP-binding endothelial regulator)
- Cbs (cystathionine beta-synthase)
- Cep57 (centrosomal protein 57)
- Dym (dymeclin)
- Fgfr3 (fibroblast growth factor receptor 3)
- Ggt1 (gamma-glutamyltransferase 1)
- Gpr87 (G protein-coupled receptor 87)
- Hdac2 (histone deacetylase 2)
- Irf6 (interferon regulatory factor 6)
- Lbx1 (ladybird homeobox 1)
- Nedd4 (neural precursor cell expressed, developmentally down-regulated 4)
- Nkx3-2 (NK3 homeobox 2)
- Phex (phosphate regulating endopeptidase homolog, X-linked)
- Pofut1 (protein O-fucosyltransferase 1)
- Prkg2 (protein kinase, cGMP-dependent, type II)
- Rps6ka3 (ribosomal protein S6 kinase A3)
- Wnt5a (WNT family member 5A)

Gene list: MP_SMALL_VERTEBRAE
reduced size of the bony segments of the spinal column
Exact source: MP:0004610
